# pituitary hormone deficiency, combined, 6

Organism: Homo sapiens
Source: GenCC gene-disease validity submissions

Genes (1):
- OTX2 (orthodenticle homeobox 2): moderate (autosomal dominant, Ambry Genetics); strong (autosomal dominant, Labcorp Genetics (formerly Invitae)) PMID:7588062 PMID:18728160

Identifier: MONDO:0013518
